Organism: Drosophila melanogaster
Source: FlyEnrichr library GO Biological Process GeneRIF Predicted zscore
Set type: genes predicted for the term from their co-expression with genes already linked to it

Genes (11):
- Lam (Lamin)
- dlp (dally-like)
- DCP2 (Decapping protein 2)
- Wnt5 (Wnt oncogene analog 5)
- pon (partner of numb)
- Tollo (tollo)
- pzg (putzig)
- N (Notch)
- CtBP (C-terminal Binding Protein)
- fs(1)h (female sterile (1) homeotic)
- Ino80 (INO80 complex subunit)

Gene set: regulation of imaginal disc growth (GO:0045570)
